Transcription factor: ZMAT4 (zinc finger matrin-type 4)
Species: Homo sapiens
Database: ChEA3 tissue library, other lower GI
Content: genes co-expressed with the factor in samples of this tissue

Co-expressed genes (300):
SLITRK6, EGFEM1P, MTND4LP9, RP11-342L8.2, ANKRD20A10P, TMPRSS11A, NLGN1, COL21A1, PAX9, IL1RAPL2, AP000857.2, PAICSP4, TATDN2P3, TEX15, NRXN1, RARB, ZNF804B, TEX47, SOX2, LHX8, OR5P2, SOX21, TAS2R31, RP11-479F13.1, PPP1R3A,
AC019070.1, IBSP, RP11-556O9.3, RP11-424I3.1, GYPB, ZNF678, RPL18AP14, RP11-656G20.1, CADM2, HNRNPCP6, OR5P3, HINT2P1, GRHL3, MAGEE2, OR5E1P, CTB-56J15.1, ST6GAL2, OVCH2, GPR87, FAM111B, POLE2, OR5P4P, DPPA2P1, ZGRF1, PLK4,
BRCA2, FBN2, NCAPG, RAD51AP2, ZNF732, ZNF730, TOP2A, NREP, RFC3, VWDE, PBK, H2BW2, CENPE, RP11-292B8.2, C1GALT1P1, KIF15, PDE5A, CAPNS2, SEMA3C, CACNB4, TXNP5, PEG3, HECTD2, TTK, CTC-303L1.1,
RFTN2, OGN, SESN3, AGKP1, TUT4, FANCL, BRIP1, DUTP3, TCF4, OXGR1, NUF2, ASPM, CCDC88A, FZD3, SEPTIN14P12, PPP1R12A, DUTP2, KIF20B, MMP16, KNL1, GPR22, RPS3AP42, ASCL1, OR11A1, DEPDC1,
CFL1P7, CEP78, MIB1, COX6CP10, SMAD5, ADAMTS19, PHIP, RP1-106C24.1, RP11-311B14.1, ZNF286A, VWC2, MAD2L1, TAS2R19, RAB9B, AC073052.1, DTL, STOX2, RALGPS2, E2F7, KIF14, KIF11, PPP4R4, TMPO, PCM1, HELLS,
CCDC14, LDHAL6DP, RP11-119H12.4, SPATA7, GPR137C, CENPI, CDCA2, RP11-5N19.3, ASF1A, PABPC1P7, RP11-777B9.1, RP11-780M14.1, CIP2A, SLC16A9, TAS2R64P, ST13P16, ST6GALNAC3, DYNC2H1, CPAP, FANCM, AC005307.3, CTD-3018O17.6, CDK1, RP11-613F22.6, NEXMIF,
CKAP2L, RPL17P19, MIS18BP1, AP000866.1, SLC39A10, BMP15, LUZP2, GABRA1, RP11-797J4.1, DLGAP5, STXBP5L, ZDHHC15, RP3-425C14.6, MATR3, MARCKS, PYGO1, PTBP2, ZNF354C, GLYATL1P2, INPP5F, ADAM22, XPO1, KIF18A, TAS2R50, DCP2,
PAX1, CNTNAP2, ZNF84, U2SURP, USP9YP28, NOVA1, NAP1L3, ARHGAP28, CTD-2530H12.5, HLTF, EFCAB7, OR13D1, RIF1, OTOGL, ZNF300, RO60, MTCYBP32, ZNF594, RP11-144O23.8, PABPC4L, CNTNAP3B, ZNF43, GEN1, RP11-673D15.8, CRISPLD1,
MELK, GPM6B, RTKN2, AL596220.1, RAD51AP1, CEP85L, SMCO3, RP11-491H9.3, CENPH, G2E3, SYCP2L, ABCA11P, NUSAP1, SKA2, PPIP5K2, CPSF6, TET1, ZNF695, RP11-406H23.5, HFM1, SLF1, ATRX, TSNAX-DISC1, FAXC, CENPU,
MTF2, PCDH18, SOHLH2, RBM17P3, SKA3, NDUFB4P2, PURG, SYCP2, TP63, VN1R76P, TBX5, RP11-15J10.9, PDS5B, QTMAN, FAT3, RP11-568G11.4, MCIDAS, PLPPR5, PUS7L, CEP97, CSMD1, ASB4, FANCB, FGF1, CENPK,
RP11-493G17.4, ZNF385D, SACS, HSF2, MSANTD3-TMEFF1, TAS2R15P, HIGD1AP17, KCNIP4, RP11-169K19.1, SSBP2, ZNF658, LSAMP, ZNF887P, NUCKS1, WDHD1, TAS2R30, TMCO5A, LRRTM3, SHCBP1, ZFP69B, MAPK10, FRMPD4, FBXO5, PMP2, ZNF334,
CEP57L1, RP11-762B21.5, MTND6P32, PPM1L, OFD1P4Y, PHF14, RBM17P2, WNK3, RTTN, LSM1P1, RP11-22B10.3, C4orf46, ZNF484, BNIP3P40, RP1-62D2.4, UNC5C, ZFP1, SNX6P1, RGR, ZNF260, ZNF510, RP11-261B23.2, MMS22L, TRIM59, PGRMC1
